Glycoside hydrolase superfamily
Homo sapiens, Harmonizome dataset InterPro Predicted Protein Domain Annotations

Link: https://www.ebi.ac.uk/interpro/entry/IPR017853
Set type: protein domain
Association: protein-protein domain associations by sequence similarity to domain signatures
Measurement: association by computational motif search

Genes (51):
- HPSE2 (heparanase 2 (inactive))
- HYAL2 (hyaluronidase 2)
- IDUA (alpha-L-iduronidase)
- MGAM (maltase-glucoamylase)
- AMY1A (amylase alpha 1A)
- HYAL3 (hyaluronidase 3)
- HEXB (hexosaminidase subunit beta)
- SLC3A1 (solute carrier family 3 member 1)
- GLB1 (galactosidase beta 1)
- GANC (glucosidase alpha, neutral C)
- HPSE (heparanase)
- HYAL1 (hyaluronidase 1)
- LCT (lactase)
- SLC3A2 (solute carrier family 3 member 2)
- SPAM1 (sperm adhesion molecule 1)
- GUSB (glucuronidase beta)
- CHI3L2 (chitinase 3 like 2)
- LCTL (lactase like)
- AMY2A (amylase alpha 2A)
- MANBA (mannosidase beta)
- KLB (klotho beta)
- MYORG (myogenesis regulating glycosidase)
- HYAL4 (hyaluronidase 4)
- FUCA1 (alpha-L-fucosidase 1)
- HEXA (hexosaminidase subunit alpha)
- OGA (O-GlcNAcase)
- AMY2B (amylase alpha 2B)
- GLA (galactosidase alpha)
- CHI3L1 (chitinase 3 like 1)
- GLB1L2 (galactosidase beta 1 like 2)
- GBA1 (glucosylceramidase beta 1)
- GAA (alpha glucosidase)
- KL (klotho)
- GBE1 (1,4-alpha-glucan branching enzyme 1)
- GANAB (glucosidase II alpha subunit)
- CTBS (chitobiase)
- FUCA2 (alpha-L-fucosidase 2)
- AGL (amylo-alpha-1,6-glucosidase and 4-alpha-glucanotransferase)
- OVGP1 (oviductal glycoprotein 1)
- MANEA (mannosidase endo-alpha)
- HEXD (hexosaminidase D)
- CHIT1 (chitinase 1)
- NAGA (alpha-N-acetylgalactosaminidase)
- GBA3 (glucosylceramidase beta 3 (gene/pseudogene))
- NAGLU (N-acetyl-alpha-glucosaminidase)
- CHID1 (chitinase domain containing 1)
- CHIA (chitinase acidic)
- GLB1L (galactosidase beta 1 like)
- GALC (galactosylceramidase)
- SI (sucrase-isomaltase)
- GLB1L3 (galactosidase beta 1 like 3)
